Compound: PD228828
Species: Homo sapiens
Database: Probes & Drugs

Targets (7):
- NPC1 (NPC intracellular cholesterol transporter 1): biochemical pActivity 6.45
- RAB9A (RAB9A, member RAS oncogene family): biochemical pActivity 6.5
- L3MBTL1 (L3MBTL histone methyl-lysine binding protein 1): biochemical pActivity 6.9
- MAPT (microtubule associated protein tau): biochemical pActivity 4.85
- PHKA2 (phosphorylase kinase regulatory subunit alpha 2): biochemical pActivity 5.3
- PKM (pyruvate kinase M1/2): biochemical pActivity 5.1
- SMN1 (survival of motor neuron 1, telomeric): biochemical pActivity 5.2
